iModulon: Pyruvate-2 iModulon
Species: Escherichia coli K-12 MG1655
Database: iModulonDB, dataset precise1k
Regulator: PyrR
Function: Pyruvate sensing and transport
Category: Uncharacterized
Overlap with the known regulon: precision 100%, recall 100%
Method: independent component analysis of an RNA expression compendium
Expression variance explained: 0.19%

Member genes:
- yhjX (b3547): putative pyruvate transporter [Inorganic ion transport and metabolism]
